Organism: Gallus gallus
Source: Gene Ontology annotations
Aspect: biological process
Evidence codes: IBA biological aspect of ancestor; IEA electronic annotation

Genes annotated directly (2):
- A0A8V1A1B4: involved in, IBA; IEA
- SCN4B (sodium voltage-gated channel beta subunit 4): involved in, IBA; IEA

Genes annotated directly: involved in, IEA (7):
CACNA1C, CACNA1D, CACNA2D1, KCNE1, KCNE2, KCNJ2, PKP2

Further genes annotated to more specific terms (13):
KCNJ5, KCNE3, KCNQ1, KCNE4, RYR2, CACNB2, SNTA1, KCNH2, KCNJ8, DLG1, GPD1L, KCNE5, ANK2

GO term: cardiac muscle cell action potential involved in contraction
An action potential that occurs in a cardiac muscle cell and is involved in its contraction.
Identifier: GO:0086002
Parent terms: is a cardiac muscle cell action potential; part of cardiac muscle cell contraction
Child terms with annotated genes: ventricular cardiac muscle cell action potential (15); atrial cardiac muscle cell action potential (6)
